Organism: Homo sapiens
Source: miEAA, miRWalk GO mature

microRNAs (1):
hsa-miR-142-3p

microRNA set: GO0010107 potassium ion import
